Organism: Homo sapiens
Source: DisGeNET, all sources
Class: Disease or Syndrome

Score below 0.1, mostly text-mined (6):
- TSC1 (TSC complex subunit 1)
- TSC2 (TSC complex subunit 2)
- MTOR (mechanistic target of rapamycin kinase)
- SFTPD (surfactant protein D)
- SFTPA1 (surfactant protein A1)
- SFTPA2 (surfactant protein A2)

Disease: Multifocal micronodular pneumocyte hyperplasia
UMLS: C1112324
